# HOXB7 (homeobox B7)

Organism: Homo sapiens
Source: ChEA3 tissue library, lymphatic
Content: genes co-expressed with the factor in samples of this tissue

Co-expressed genes (300):
HOXA7, SELENON, RCN1, SPAAR, SNAPC1, VEPH1, HOXA3, RP11-195B21.3, TRIOBP, STEAP1B, REP15, ZNRF2P2, MTRF1L, CTTNBP2NL, AC027682.1, ANKRD20A2P, LINC03124, MGAT2, CCPG1, AC108938.5, ZBTB45P2, RFPL1, MTHFD1L, KIAA1191, AC073464.7,
CCDC86, TSPEAR, POFUT1, CR848007.2, RP11-236F9.2, ABC14-864958H18.2, RP11-1223D19.2, RP1-152L7.5, RP11-1223D19.1, EIF2B2, ANKRD20A1, MBL1P, CYP4F25P, RP11-250H24.2, FAM187A, H3P4, GPR162, UBXN8, ZNF883, DNAAF4, SYNJ2BP-COX16, GXYLT1P4, ACSM4, RP11-244E17.1, HOXA6,
RP11-755J8.1, GPR176, ADAM21, FTCDNL1, RP11-266K4.1, DDN, CTD-2285G11.1, LAP3, RP11-211N8.3, SEC22B, TSTD3P, PRSS51, RP11-112J1.3, RP11-403I13.4, FAM91A1, CH17-13I23.3, RP11-403I13.9, SEPTIN14P19, BP-2171C21.2, XXBAC-BPG181B23.6, RP11-17M15.2, RP11-506K19.1, YTHDF3, ULK4P2, OR2A1,
ANKRD20A17P, RTL1, TP53TG3D, RP11-844P9.2, RP4-758J24.4, RP11-69H7.2, RP13-210D15.4, HAUS2, TAOK1, PDE4DIPP4, RP13-512J5.1, PRR34, RPS10P14, RP11-104G3.2, NAV1, AC007272.3, ELOA, RP5-1059H15.1, RP11-213G2.1, BMS1P21, BP-2189O9.2, XXBAC-BPG32J3.20, GNPNAT1, RP11-381O7.3, HOXA1,
SLC30A5, RP11-55J15.2, CCDC196, AC144568.4, RP11-307N16.6, LBX2, AC016582.2, AC000095.12, OR5BK1P, DAQB-331I12.15, RP11-50E11.2, KIAA1614, RPL23AP34, ALDH3B1, TMOD3, AC008694.3, PPP1R2P1, UBE2L3, PFN1P6, OOSP1, ST7, RP11-23J9.7, RP11-553K23.2, TMEM191B, PTCHD3P1,
HAPSTR1, RP11-407P15.1, RP11-23J9.6, SCAMP1, RPL23AP87, FRG2KP, HOXA9, OR4N2, C3orf80, PKD1L3, DRC11, ALX3, ST3GAL1P1, H2BP2, KIAA0040, RP13-228J13.10, RCN1P2, CTC-312O10.2, RP11-458D21.5, CSNK1A1, GNB4, RP3-461F17.3, OR2C3, SMAD1, AC025263.3,
LINC00674, PCDHGA1, CCDC150P1, RBBP4P2, NAA60, OR8T1P, C1QTNF9B, RP1-172H20.4, PPP1R2P2, AGAP12P, PFN1P3, SMIM10L2B, RP11-611O2.3, GUCY2EP, CSPG4P5, CCDC192, SNX18P3, RP11-423H2.1, LRRC7, RP11-353N4.5, NKX6-2, RP11-108M9.5, GPAA1P2, UBE2L2, AC027612.6,
BMS1, OR2A42, INSL6, GCSHP3, CENPBD1P, KDM4D, LMLN, INHCAP, RP11-96L14.7, NSFL1C, AC004381.8, RP11-848G14.2, RP11-605P22.1, RP11-408E5.4, OR5BA1P, RP11-574E24.3, CSNK2A3, C16orf82, ADRB3, MOXD2P, PDPK2P, ULK4P1, SMPDL3B, UBE2Q2, TMEM202,
OS9, ABHD16A, MRPL36, RP11-218C23.1, DPY19L4, RPS21P4, LRRC8B, RAB3A, ERVMER34-1, GPR79P, FAM74A3, CSNK2A1, SLC68A1, AC244489.1, SULT1A4, ZBTB45P1, XX-FW81066F1.2, NR2E3, RP11-403P17.5, INCA1, RP13-210D15.9, AL365273.1, RP11-586K12.13, RP3-369A17.2, AP005242.1,
GIMD1, FBXW8, SLC22A4, MMP12, TMEM231, PGA4, RPSAP65, RP11-145E5.5, GLUD1P2, RP11-474N8.9, RNY4P13, SULT1A2, RP11-74M13.5, ADAM20P1, RP11-382B18.5, ZNF267, OR2A9P, RP13-33H18.1, RAB1B, CAPN5, AMMECR1L, AC023908.1, CATSPERZ, STRIP1, FDPS,
RNASE2, NBDY, ZBTB45, SMURF2P1, RP11-686G8.1, DEFB109A, UCHL3, AC114737.3, PGA5, ZNF629, OR2A20P, HCAR2, RP5-1173I20.1, PPP1R2, OVCA2, INTS12, ZFP92, ESRRAP2, CXorf51B, BEND3P3, AC073135.8, CICP6, RP11-241F15.7, RAB40A, MRPL35P3,
RP11-84A14.6, PPP1R2B, CST13P, BAALC, AC005255.3, MGAM2, ATXN3L, AGAP14P, RP11-166N6.3, CTD-2666L21.1, CCDC181, RP11-58C22.1, SAPCD2, SRGAP2, CCDC175, RP11-505K9.4, RP11-402G3.3, NPPA, GFER, C5orf67, RP4-777O23.3, CCDC197, MLEC, PPP1R2P10, SLC9C2
